Relations of Homo sapiens PCDHB16 in curated interaction databases, through Pathway Commons

PCDHB16 interacts with ABCA3 (IntAct/BioGRID) [PMID 28514442]; ATF6 (IntAct/BioGRID) [PMID 28514442]; ATP2A3 (IntAct/BioGRID) [PMID 28514442]; BCAR3 (BioGRID) [PMID 33961781]; BTN2A2 (IntAct/BioGRID) [PMID 28514442, 33961781]; C2CD2L (IntAct/BioGRID) [PMID 28514442, 33961781]; CBX6 (IntAct/BioGRID) [PMID 28514442, 33961781]; DEFA5 (IntAct/BioGRID) [PMID 28514442, 33961781]; EHD4 (IntAct/BioGRID) [PMID 28514442]; GAS6 (IntAct/BioGRID) [PMID 28514442, 33961781]; GAST (IntAct/BioGRID) [PMID 28514442, 33961781]; GRAMD1A (IntAct/BioGRID) [PMID 28514442]; GTSE1 (BioGRID) [PMID 33961781]; HNRNPL (BioGRID) [PMID 28611215]; ITGA6 (IntAct/BioGRID) [PMID 28514442]; KCNJ11 (IntAct/BioGRID) [PMID 28514442]; KCNT2 (IntAct/BioGRID) [PMID 28514442, 33961781]; MTHFR (IntAct/BioGRID) [PMID 28514442, 33961781]; OSBP (IntAct/BioGRID) [PMID 28514442, 33961781]; PCDHB10 (IntAct/BioGRID) [PMID 28514442]; PCDHB3 (BioGRID) [PMID 33961781]; PCDHB6 (IntAct/BioGRID) [PMID 28514442, 33961781]; PCDHB7 (IntAct/BioGRID) [PMID 28514442, 33961781]; PCDHGB1 (IntAct/BioGRID) [PMID 28514442, 33961781]; PDZD8 (IntAct/BioGRID) [PMID 28514442, 33961781].
PCDHB16 interacts with PNPLA6 (IntAct/BioGRID) [PMID 28514442, 33961781]; POM121 (IntAct/BioGRID) [PMID 28514442, 33961781]; POM121C (BioGRID) [PMID 28514442, 33961781]; POMT2 (IntAct/BioGRID) [PMID 28514442, 33961781]; PTPRD (IntAct/BioGRID) [PMID 28514442, 33961781]; PTPRF (IntAct/BioGRID) [PMID 28514442, 33961781]; RETSAT (IntAct/BioGRID) [PMID 28514442, 33961781]; RPL23 (IntAct/BioGRID) [PMID 28514442, 33961781]; SEMG1 (IntAct/BioGRID) [PMID 28514442, 33961781]; SLC12A4 (IntAct/BioGRID) [PMID 28514442]; SLC39A11 (IntAct/BioGRID) [PMID 28514442]; SMPD2 (IntAct/BioGRID) [PMID 28514442, 33961781]; ST7 (IntAct/BioGRID) [PMID 28514442, 33961781]; TAOK2 (IntAct/BioGRID) [PMID 28514442, 33961781]; UPK3BL1 (IntAct/BioGRID) [PMID 28514442, 33961781].